Phenotype: abnormal visceral endoderm physiology
Species: Mus musculus
Database: Mouse Genome Informatics, Mammalian Phenotype annotations of single-gene genotypes
Description: any functional anomaly of the primitive endoderm-derived tissue which remains in contact with and surrounds the extra-embryonic ectoderm and the epiblast and provides signals for the differentiation and patterning of the epiblast; a small number of visceral endoderm cells also contribute to the endoderm of the embryonic gut
Identifier: MP:0012028
Parent terms: is a embryo phenotype
Child terms with annotated genes: abnormal anterior visceral endoderm cell migration (9)

Genes whose perturbation gives this phenotype (2):
- Pikfyve (phosphoinositide kinase, FYVE type zinc finger containing): Pikfyve<tm1Tssk>/Pikfyve<tm1Tssk> PMID:23322734
- Exosc1 (exosome component 1): Exosc1<em1(IMPC)J>/Exosc1<em1(IMPC)J> PMID:37940010

Further genes annotated to more specific terms (9):
Amot Nckap1 Arhgef7 Rax Gdf3 Prickle1 Rac1 Gt(ROSA)26Sor Foxd3
